Organism: Sus scrofa
Source: Gene Ontology annotations
Aspect: biological process
Evidence codes: IBA biological aspect of ancestor; IEA electronic annotation

Genes annotated directly (3):
- B4GALNT2 (beta-1,4-N-acetyl-galactosaminyltransferase 2 (SID blood group)): involved in, IBA
- GNE (glucosamine (UDP-N-acetyl)-2-epimerase/N-acetylmannosamine kinase): involved in, IEA
- LOC110255214 (beta-1,4 N-acetylgalactosaminyltransferase 2): involved in, IBA

Further genes annotated to more specific terms (9):
GFPT1, GFPT2, GNPDA1, GNPDA2, GNPNAT1, NAGK, PGM3, UAP1, UAP1L1

GO term: UDP-N-acetylglucosamine metabolic process
The chemical reactions and pathways involving UDP-N-acetylglucosamine, a substance composed of N-acetylglucosamine, a common structural unit of oligosaccharides, in glycosidic linkage with uridine diphosphate.
Identifier: GO:0006047
Synonyms: UDP-N-acetylglucosamine metabolism
Parent terms: is a amino sugar metabolic process; is a nucleotide-sugar metabolic process
Child terms with annotated genes: UDP-N-acetylglucosamine biosynthetic process (9)
